Organism: Homo sapiens
Source: Gene Ontology annotations
Aspect: molecular function
Evidence codes: IBA biological aspect of ancestor; IDA direct assay; IEA electronic annotation; IMP mutant phenotype; TAS traceable author statement

Genes annotated directly (10):
- TRPC1 (transient receptor potential cation channel subfamily C member 1): enables, IDA PMID:11139478; IDA PMID:15016832; IDA PMID:8663995; TAS PMID:8663995; 1 more
- TRPC6 (transient receptor potential cation channel subfamily C member 6): enables, IBA; IEA
- ORAI2 (ORAI calcium release-activated calcium modulator 2): enables, IDA PMID:17442569; IDA PMID:19182790; IMP PMID:32415068; IBA; 1 more
- TRPC4 (transient receptor potential cation channel subfamily C member 4): enables, IMP PMID:16254212; TAS PMID:8646775; IBA; IEA
- TRPC5 (transient receptor potential cation channel subfamily C member 5): enables, TAS PMID:10493832; IBA
- ORAI3 (ORAI calcium release-activated calcium modulator 3): enables, IDA PMID:17442569; IDA PMID:19182790; IDA PMID:32415068; IBA; 1 more
- STIM2 (stromal interaction molecule 2): enables, IDA PMID:16860747
- TRPC3 (transient receptor potential cation channel subfamily C member 3): enables, IDA PMID:10611319; IDA PMID:8646775; TAS PMID:9215637; IBA
- ORAI1 (ORAI calcium release-activated calcium modulator 1): enables, IDA PMID:16645049; IDA PMID:16733527; IDA PMID:16766533; IDA PMID:16807233; 12 more
- TRPC7 (transient receptor potential cation channel subfamily C member 7): enables, IBA

GO term: store-operated calcium channel activity
A ligand-gated ion channel activity which transports calcium in response to emptying of intracellular calcium stores.
Identifier: GO:0015279
Parent terms: is a calcium channel activity
